Organism: Mus musculus
Source: miEAA, GO Annotations indirect mature

microRNAs (69):
mmu-let-7b-5p, mmu-miR-330-5p, mmu-miR-465b-5p, mmu-miR-5116, mmu-miR-17-5p, mmu-miR-466b-3p, mmu-miR-1199-5p, mmu-miR-466l-5p, mmu-miR-466k, mmu-miR-466f-5p, mmu-miR-18b-5p, mmu-miR-18a-5p, mmu-miR-301b-3p, mmu-miR-3064-5p, mmu-miR-15a-5p, mmu-miR-205-5p, mmu-miR-3085-3p, mmu-miR-466d-5p, mmu-miR-466m-5p, mmu-miR-149-5p, mmu-miR-706, mmu-miR-136-5p, mmu-miR-1306-5p, mmu-miR-465c-5p, mmu-miR-466i-5p,
mmu-miR-143-3p, mmu-miR-296-3p, mmu-miR-216b-5p, mmu-miR-5135, mmu-miR-1983, mmu-miR-3089-5p, mmu-miR-129-5p, mmu-miR-345-3p, mmu-miR-466i-3p, mmu-miR-34b-5p, mmu-miR-139-5p, mmu-miR-1896, mmu-miR-466c-3p, mmu-miR-590-5p, mmu-miR-7b-5p, mmu-miR-466j, mmu-miR-216a-5p, mmu-miR-19b-3p, mmu-miR-669m-5p, mmu-miR-326-3p, mmu-miR-181a-5p, mmu-miR-466h-5p, mmu-miR-2183, mmu-miR-21a-5p, mmu-miR-466f,
mmu-miR-463-3p, mmu-miR-376c-3p, mmu-miR-466n-5p, mmu-miR-30e-5p, mmu-miR-1195, mmu-miR-3070-2-3p, mmu-miR-412-3p, mmu-miR-465a-5p, mmu-miR-1955-3p, mmu-miR-3070-3p, mmu-miR-224-5p, mmu-miR-362-3p, mmu-miR-466p-3p, mmu-miR-329-3p, mmu-miR-1958, mmu-miR-340-5p, mmu-miR-703, mmu-miR-686, mmu-miR-3082-5p

microRNA set: MAP kinase kinase kinase activity (GO:0004709)
